# UUUGCAG

Organism: Mus musculus
Source: miEAA, miRBase Seed family mature

microRNAs (1):
mmu-miR-450b-5p
